Organism: Drosophila melanogaster
Source: Gene Ontology annotations
Aspect: biological process
Evidence codes: IMP mutant phenotype

Genes annotated directly (2):
- CycE (Cyclin E): involved in, IMP PMID:9691043
- snama (something that sticks like glue): involved in, IMP PMID:16547096

GO term: cell proliferation involved in compound eye morphogenesis
The multiplication or reproduction of cells, resulting in the expansion of a cell population that contributes to compound eye morphogenesis.
Identifier: GO:0035736
Parent terms: is a cell population proliferation; part of compound eye morphogenesis
